Budd-Chiari syndrome
Rattus norvegicus, Rat Genome Database disease ontology annotations

A hepatic vascular disease that is characterized by a spectrum of disease states, including anatomic abnormalities and hypercoagulable disorders, resulting in hepatic venous outflow occlusion.

Identifier: DOID:11512
Synonyms: BDCHS; Chiari's syndrome; Chiaris syndrome; Chiari syndrome; hepatic vein thrombosis; hepatic venous outflow obstruction
Parent terms: is a syndrome; is a hepatic vascular disease; is a Venous Thrombosis
Evidence codes: ISO sequence orthology

Genes annotated directly (4):
- F5 (coagulation factor V): ISO from CTD; ISO from ClinVar PMID:11950065 | disease progression, ISO PMID:26238013 | severity, ISO PMID:16825912; ISO PMID:29771426 | susceptibility, ISO from OMIM; ISO PMID:9245936
- Mthfr (methylenetetrahydrofolate reductase): ISO PMID:12221667 | susceptibility, ISO PMID:26238013
- Jak2 (Janus kinase 2): ISO from OMIM; ISO from CTD PMID:16762626
- Apoa1 (apolipoprotein A1): ISO PMID:21145806
